Organism: Aspergillus nidulans FGSC A4
Source: Gene Ontology annotations
Aspect: molecular function
Evidence codes: IBA biological aspect of ancestor; IEA electronic annotation

Genes annotated directly (4):
- facA: enables, IEA
- snf4 (AMP-activated serine/threonine-protein kinase regulatory subunit SNF4): enables, IBA; IEA
- adB (adenylosuccinate synthase): enables, IEA
- ANIA_09083 (adenine phosphoribosyltransferase APT1): enables, IBA

GO term: AMP binding
Binding to AMP, adenosine monophosphate.
Identifier: GO:0016208
Parent terms: is a adenyl ribonucleotide binding; is a anion binding; is a cation binding
